ZNF91
Homo sapiens, miEAA, NPInter precursor

microRNAs (13):
- hsa-mir-107
- hsa-mir-122
- hsa-mir-181c
- hsa-mir-181d
- hsa-mir-191
- hsa-mir-194-2
- hsa-mir-24-1
- hsa-mir-411
- hsa-mir-421
- hsa-mir-448
- hsa-mir-6807
- hsa-mir-6838
- hsa-mir-98
